# negative adaptation of signaling pathway

Organism: Sus scrofa
Source: Gene Ontology annotations
Aspect: biological process
Evidence codes: IEA electronic annotation

The negative regulation of a signal transduction pathway in response to a stimulus upon prolonged exposure to that stimulus.

Genes annotated directly (1):
- ENTREP1 (endosomal transmembrane epsin interactor 1): involved in, IEA

Further genes annotated to more specific terms (9):
- ADM (adrenomedullin)
- ARRB1 (arrestin beta 1)
- ARRB2 (arrestin beta 2)
- DRD3 (dopamine receptor D3)
- GRK1 (G protein-coupled receptor kinase 1)
- GRK2 (G protein-coupled receptor kinase 2)
- GRK3 (G protein-coupled receptor kinase 3)
- GRK7 (G protein-coupled receptor kinase 7)
- SAG (S-antigen visual arrestin)

Identifier: GO:0022401
Synonyms: negative adaptation of signal transduction pathway; negative adaptation of signalling pathway
Parent terms: is a negative regulation of signal transduction; is a adaptation of signaling pathway
Child terms with annotated genes: desensitization of G protein-coupled receptor signaling pathway (9)
